ESR2 (Homo sapiens): relations recorded in curated interaction databases (part 1 of 3)

ESR2 interacts with A2ML1 (BioGRID) [PMID 29509190]; AARS1 (BioGRID) [PMID 29509190]; AARS2 (BioGRID) [PMID 29509190]; AATF (BioGRID) [PMID 29509190]; ABCB7 (BioGRID) [PMID 29509190]; ABCC1 (BioGRID) [PMID 29509190]; ABCC3 (BioGRID) [PMID 29509190]; ABCC4 (BioGRID) [PMID 29509190]; ABCD3 (BioGRID) [PMID 29509190]; ABCF2 (BioGRID) [PMID 29509190]; ABI1 (BioGRID) [PMID 29509190]; ABLIM1 (BioGRID) [PMID 29509190]; ABRAXAS1 (BioGRID) [PMID 29509190]; ACACA (BioGRID) [PMID 29509190]; ACAD11 (IntAct) [PMID 21182203]; ACAD9 (BioGRID) [PMID 29509190]; ACADVL (BioGRID) [PMID 29509190]; ACAT1 (BioGRID) [PMID 29509190]; ACIN1 (BioGRID) [PMID 29509190]; ACKR3 (BioGRID) [PMID 29509190]; ACOT9 (BioGRID) [PMID 29509190]; ACP3 (BioGRID) [PMID 29509190]; ACSL3 (BioGRID) [PMID 29509190]; ACSM2B (IntAct) [PMID 21182203]; ACTB (IntAct/BioGRID) [PMID 21182203, 21951318].
ESR2 interacts with ACTBL2 (BioGRID) [PMID 29509190]; ACTC1 (BioGRID) [PMID 29509190]; ACTG1 (BioGRID) [PMID 29509190]; ACTL6A (BioGRID) [PMID 29509190]; ACTN1 (IntAct/BioGRID) [PMID 21182203, 25604459, 29509190]; ACTN3 (IntAct) [PMID 21182203]; ACTN4 (IntAct) [PMID 25604459]; ACTR1A (IntAct) [PMID 25604459]; ACTR2 (BioGRID) [PMID 29509190]; ACTR3 (IntAct/BioGRID) [PMID 21182203, 29509190]; ACTR5 (BioGRID) [PMID 29509190]; ACTR8 (BioGRID) [PMID 29509190]; ADAM15 (BioGRID) [PMID 29509190]; ADAR (BioGRID) [PMID 29509190]; ADD1 (BioGRID) [PMID 29509190]; ADNP (BioGRID) [PMID 29509190]; ADRM1 (BioGRID) [PMID 29509190]; AFAP1 (BioGRID) [PMID 29509190]; AFF1 (BioGRID) [PMID 29509190]; AFG2A (IntAct) [PMID 25604459]; AFG3L2 (BioGRID) [PMID 29509190]; AGAP3 (BioGRID) [PMID 29509190]; AGFG1 (BioGRID) [PMID 29509190]; AGO1 (BioGRID) [PMID 29509190]; AGO2 (BioGRID) [PMID 29509190].
ESR2 interacts with AGR3 (IntAct/BioGRID) [PMID 25640309]; AGRN (BioGRID) [PMID 29509190]; AHCTF1 (BioGRID) [PMID 29509190]; AHDC1 (BioGRID) [PMID 29509190]; AHSG (BioGRID) [PMID 29509190]; AIF1L (BioGRID) [PMID 29509190]; AKAP1 (BioGRID) [PMID 29509190]; AKAP13 (BioGRID/HPRD) [PMID 11579095, 29509190]; AKAP17A (BioGRID) [PMID 29509190]; AKAP8 (IntAct/BioGRID) [PMID 21182203, 29509190]; AKAP8L (BioGRID) [PMID 29509190]; AKAP9 (IntAct) [PMID 21182203]; AKT1 (HPRD) [PMID 15001646]; AKT1S1 (BioGRID) [PMID 29509190]; ALDH3A2 (BioGRID) [PMID 29509190]; ALDH6A1 (BioGRID) [PMID 29509190]; ALDOA (BioGRID) [PMID 29509190]; ALKBH5 (BioGRID) [PMID 29509190]; ALOX12B (BioGRID) [PMID 29509190]; ALOXE3 (BioGRID) [PMID 29509190]; ALYREF (BioGRID) [PMID 29509190]; AMOTL2 (BioGRID) [PMID 29509190]; ANAPC1 (BioGRID) [PMID 29509190]; ANAPC10 (BioGRID) [PMID 29509190]; ANAPC16 (BioGRID) [PMID 29509190].
ESR2 interacts with ANAPC2 (BioGRID) [PMID 29509190]; ANAPC4 (BioGRID) [PMID 29509190]; ANAPC5 (IntAct/BioGRID) [PMID 21182203, 29509190]; ANAPC7 (BioGRID) [PMID 29509190]; ANGPT1 (BioGRID) [PMID 29509190]; ANKFY1 (IntAct) [PMID 21182203]; ANKRD11 (BioGRID) [PMID 29509190]; ANKRD17 (BioGRID) [PMID 29509190]; ANKRD27 (BioGRID) [PMID 29509190]; ANKRD65 (BioGRID) [PMID 29509190]; ANKZF1 (BioGRID) [PMID 29509190]; ANLN (BioGRID) [PMID 29509190]; ANXA1 (BioGRID) [PMID 29509190]; ANXA13 (BioGRID) [PMID 29509190]; ANXA2P2 (IntAct) [PMID 21951318]; ANXA7 (BioGRID) [PMID 29509190]; AP1G1 (BioGRID) [PMID 29509190]; AP1M1 (BioGRID) [PMID 29509190]; AP1M2 (BioGRID) [PMID 29509190]; AP2A1 (IntAct/BioGRID) [PMID 21182203, 29509190]; AP2A2 (BioGRID) [PMID 29509190]; AP2B1 (BioGRID) [PMID 29509190]; AP2S1 (BioGRID) [PMID 29509190]; AP3B1 (BioGRID) [PMID 29509190]; AP5B1 (BioGRID) [PMID 29509190].
ESR2 interacts with APEX1 (BioGRID) [PMID 29509190]; APMAP (BioGRID) [PMID 29509190]; APOA1 (BioGRID) [PMID 29509190]; APOA2 (BioGRID) [PMID 29509190]; APOBEC3B (BioGRID) [PMID 29509190]; APOD (BioGRID) [PMID 29509190]; APP (BioGRID) [PMID 29509190]; APRT (BioGRID) [PMID 29509190]; AQR (BioGRID) [PMID 29509190]; ARCN1 (IntAct) [PMID 25604459]; ARF3 (BioGRID) [PMID 29509190]; ARF4 (BioGRID) [PMID 29509190]; ARFGAP1 (BioGRID) [PMID 29509190]; ARFGEF3 (BioGRID) [PMID 29509190]; ARHGAP12 (BioGRID) [PMID 29509190]; ARHGAP20 (BioGRID) [PMID 29509190]; ARHGAP32 (BioGRID) [PMID 29509190]; ARHGAP35 (BioGRID) [PMID 29509190]; ARHGAP39 (BioGRID) [PMID 29509190]; ARHGDIA (BioGRID) [PMID 29509190]; ARHGEF11 (BioGRID) [PMID 29509190]; ARHGEF12 (BioGRID) [PMID 29509190]; ARHGEF17 (BioGRID) [PMID 29509190]; ARHGEF2 (BioGRID) [PMID 29509190]; ARHGEF5 (BioGRID) [PMID 29509190].
ESR2 interacts with ARID2 (BioGRID) [PMID 29509190]; ARID3A (BioGRID) [PMID 29509190]; ARID5A (IntAct/BioGRID) [PMID 15941852]; ARID5B (BioGRID) [PMID 29509190]; ARL6IP4 (BioGRID) [PMID 29509190]; ARL6IP5 (BioGRID) [PMID 29509190]; ARL8A (BioGRID) [PMID 29509190]; ARMCX3 (BioGRID) [PMID 29509190]; ARNT (BioGRID) [PMID 29509190]; ARPC1A (BioGRID) [PMID 29509190]; ARPC1B (BioGRID) [PMID 29509190]; ARPC2 (IntAct/BioGRID) [PMID 21182203, 29509190]; ARPC3 (BioGRID) [PMID 29509190]; ARPC4 (BioGRID) [PMID 29509190]; ARPC5 (BioGRID) [PMID 29509190]; ARPC5L (BioGRID) [PMID 29509190]; ARRDC1 (BioGRID) [PMID 29509190]; ARVCF (BioGRID) [PMID 29509190]; ASAH1 (BioGRID) [PMID 29509190]; ASB2 (IntAct) [PMID 21182203]; ASCC1 (BioGRID) [PMID 29509190]; ASCC2 (BioGRID) [PMID 29509190]; ASCC3 (BioGRID) [PMID 29509190]; ASH2L (BioGRID) [PMID 29509190]; ASPH (BioGRID) [PMID 29509190].
ESR2 interacts with ASPRV1 (BioGRID) [PMID 29509190]; ATAD2 (BioGRID) [PMID 29509190]; ATAD3B (BioGRID) [PMID 29509190]; ATAD5 (BioGRID) [PMID 29509190]; ATF7IP (BioGRID) [PMID 29509190]; ATG12 (BioGRID) [PMID 36223738]; ATG16L1 (BioGRID) [PMID 36223738]; ATG2A (IntAct) [PMID 21182203]; ATG5 (BioGRID) [PMID 36223738]; ATG9A (BioGRID) [PMID 29509190]; ATM (BioGRID) [PMID 29509190]; ATP13A1 (BioGRID) [PMID 29509190]; ATP1A1 (BioGRID) [PMID 29509190]; ATP2A2 (BioGRID) [PMID 29509190]; ATP2B1 (BioGRID) [PMID 29509190]; ATP5F1B (BioGRID) [PMID 29509190]; ATP5F1C (BioGRID) [PMID 29509190]; ATP5F1D (BioGRID) [PMID 29509190]; ATP5MC3 (BioGRID) [PMID 29509190]; ATP5ME (BioGRID) [PMID 29509190]; ATP5MF (BioGRID) [PMID 29509190]; ATP5MG (BioGRID) [PMID 29509190]; ATP5MK (BioGRID) [PMID 29509190]; ATP5PB (BioGRID) [PMID 29509190]; ATP5PO (BioGRID) [PMID 21951318, 29509190].
ESR2 interacts with ATP6V0A1 (BioGRID) [PMID 29509190]; ATP6V0D1 (BioGRID) [PMID 29509190]; ATP6V1A (BioGRID) [PMID 29509190]; ATP6V1C1 (BioGRID) [PMID 29509190]; ATP9A (BioGRID) [PMID 29509190]; ATRX (BioGRID) [PMID 29509190]; ATXN2 (BioGRID) [PMID 29509190]; ATXN2L (BioGRID) [PMID 29509190]; ATXN7 (BioGRID) [PMID 29509190]; AUP1 (BioGRID) [PMID 29509190]; AVL9 (BioGRID) [PMID 29509190]; B3GAT3 (BioGRID) [PMID 29509190]; B4GALT7 (BioGRID) [PMID 29509190]; BABAM1 (BioGRID) [PMID 29509190]; BABAM2 (BioGRID) [PMID 29509190]; BAG6 (BioGRID) [PMID 29509190]; BAIAP2 (BioGRID) [PMID 29509190]; BAIAP2L1 (IntAct) [PMID 21182203]; BASP1 (BioGRID) [PMID 29509190]; BAX (BioGRID) [PMID 29509190]; BAZ1A (IntAct) [PMID 21182203]; BAZ1B (BioGRID) [PMID 29509190]; BBX (BioGRID) [PMID 29509190]; BCAS1 (BioGRID) [PMID 29509190]; BCAS2 (BIND/BioGRID/HPRD) [PMID 15694360, 29509190].
ESR2 interacts with BCCIP (BioGRID) [PMID 29509190]; BCKDK (BioGRID) [PMID 29509190]; BCL11B (BioGRID) [PMID 29509190]; BCL9L (BioGRID) [PMID 29509190]; BCLAF1 (IntAct) [PMID 21182203]; BCR (BioGRID) [PMID 29509190]; BDH1 (BioGRID) [PMID 29509190]; BECN1 (BioGRID) [PMID 36223738]; BICD1 (IntAct) [PMID 21182203]; BLM (BioGRID) [PMID 29509190]; BLTP3B (BioGRID) [PMID 29509190]; BMP2K (BioGRID) [PMID 29509190]; BMS1 (BioGRID) [PMID 29509190]; BNIP3 (BioGRID) [PMID 29509190]; BOD1L1 (BioGRID) [PMID 29509190]; BOK (BioGRID) [PMID 29509190]; BOP1 (BioGRID) [PMID 29509190]; BPIFA1 (BioGRID) [PMID 29509190]; BPIFB1 (BioGRID) [PMID 29509190]; BPTF (BioGRID) [PMID 29509190]; BRCA1 (IntAct/BioGRID) [PMID 21951318]; BRCC3 (BioGRID) [PMID 29509190]; BRD3 (IntAct) [PMID 25604459]; BRD4 (BioGRID) [PMID 29509190]; BRD7 (BioGRID) [PMID 29509190].
ESR2 interacts with BRD8 (IntAct) [PMID 21182203]; BRI3BP (BioGRID) [PMID 29509190]; BRPF1 (BioGRID) [PMID 29509190]; BSPRY (BioGRID) [PMID 29509190]; BST2 (BioGRID) [PMID 29509190]; BTF3 (BioGRID) [PMID 29509190]; BUB3 (BioGRID) [PMID 29509190]; BUD13 (BioGRID) [PMID 29509190]; BUD31 (BioGRID) [PMID 29509190]; BYSL (BioGRID) [PMID 29509190]; BZW1 (BioGRID) [PMID 29509190]; BZW2 (BioGRID) [PMID 29509190]; C10orf90 (BioGRID) [PMID 33037185]; C11orf52 (BioGRID) [PMID 29509190]; C11orf98 (BioGRID) [PMID 29509190]; C12orf57 (BioGRID) [PMID 29509190]; C18orf21 (BioGRID) [PMID 29509190]; C19orf47 (BioGRID) [PMID 29509190]; C1QBP (BioGRID) [PMID 29509190]; C1orf174 (BioGRID) [PMID 29509190]; C1orf226 (BioGRID) [PMID 29509190]; C1orf35 (BioGRID) [PMID 29509190]; C2CD2L (BioGRID) [PMID 29509190]; C7orf50 (BioGRID) [PMID 29509190]; CAAP1 (BioGRID) [PMID 29509190].
ESR2 interacts with CABIN1 (BioGRID) [PMID 29509190]; CACNA1C (BioGRID) [PMID 29509190]; CACTIN (BioGRID) [PMID 29509190]; CAD (IntAct) [PMID 25604459]; CALM1 (IntAct/BioGRID/HPRD) [PMID 11981030, 21951318, 29509190]; CALM2 (IntAct/BioGRID/HPRD) [PMID 11981030, 21951318, 25604459, 29509190]; CALM3 (IntAct/BioGRID/HPRD) [PMID 11981030, 21951318, 29509190]; CALU (BioGRID) [PMID 29509190]; CAMK2D (BioGRID) [PMID 29509190]; CAMSAP1 (BioGRID) [PMID 29509190]; CAMSAP2 (BioGRID) [PMID 29509190]; CAMSAP3 (BioGRID) [PMID 29509190]; CAND1 (IntAct/BioGRID) [PMID 21145461]; CANX (BioGRID) [PMID 29509190]; CAP1 (BioGRID) [PMID 29509190]; CAPN1 (BioGRID) [PMID 29509190]; CAPN5 (BioGRID) [PMID 29509190]; CAPZA1 (IntAct/BioGRID) [PMID 25604459, 29509190]; CAPZA2 (IntAct/BioGRID) [PMID 25604459, 29509190]; CAPZB (BioGRID) [PMID 29509190]; CARD10 (BioGRID) [PMID 29509190]; CARD19 (BioGRID) [PMID 29509190]; CASC3 (IntAct/BioGRID) [PMID 25640309, 29509190]; CASKIN2 (BioGRID) [PMID 29509190]; CASP1 (BioGRID) [PMID 36223738].
ESR2 interacts with CASZ1 (IntAct/BioGRID) [PMID 25640309, 29509190]; CAV1 (BioGRID) [PMID 29509190]; CBLL1 (BioGRID) [PMID 29509190]; CBX3 (BioGRID) [PMID 29509190]; CBX4 (BioGRID) [PMID 29509190]; CBX8 (BioGRID) [PMID 29509190]; CC2D1A (BioGRID) [PMID 29509190]; CCAR1 (IntAct) [PMID 21182203]; CCDC106 (IntAct) [PMID 21182203]; CCDC127 (BioGRID) [PMID 29509190]; CCDC154 (BioGRID) [PMID 29509190]; CCDC25 (IntAct) [PMID 25604459]; CCDC47 (BioGRID) [PMID 29509190]; CCDC59 (BioGRID) [PMID 29509190]; CCDC6 (IntAct) [PMID 25604459]; CCDC62 (IntAct) [PMID 19126643]; CCDC87 (IntAct) [PMID 25604459]; CCN2 (IntAct) [PMID 21629692]; CCNC (BioGRID) [PMID 11867769]; CCNDBP1 (IntAct) [PMID 25910212]; CCNK (BioGRID) [PMID 29509190]; CCNL1 (BioGRID) [PMID 29509190]; CCNT1 (BioGRID) [PMID 29509190]; CCNT2 (BioGRID) [PMID 29509190]; CCNY (BioGRID) [PMID 29509190].
ESR2 interacts with CCT2 (BioGRID) [PMID 29509190]; CCT3 (IntAct/BioGRID) [PMID 25604459, 29509190]; CCT4 (BioGRID) [PMID 29509190]; CCT5 (BioGRID) [PMID 29509190]; CCT6A (IntAct/BioGRID) [PMID 25604459, 29509190]; CCT7 (IntAct/BioGRID) [PMID 25604459, 29509190]; CCT8 (BioGRID) [PMID 29509190]; CD109 (BioGRID) [PMID 29509190]; CD2BP2 (BioGRID) [PMID 29509190]; CD55 (BioGRID) [PMID 29509190]; CD58 (BioGRID) [PMID 29509190]; CD59 (BioGRID) [PMID 29509190]; CDC16 (IntAct/BioGRID) [PMID 21182203, 29509190]; CDC23 (BioGRID) [PMID 29509190]; CDC27 (BioGRID) [PMID 29509190]; CDC40 (BioGRID) [PMID 29509190]; CDC42 (BioGRID) [PMID 29509190]; CDC42BPB (BioGRID) [PMID 29509190]; CDC42BPG (BioGRID) [PMID 29509190]; CDC42EP4 (BioGRID) [PMID 29509190]; CDC5L (IntAct) [PMID 21182203]; CDC73 (BioGRID) [PMID 29509190]; CDH1 (BioGRID) [PMID 29509190]; CDIPT (BioGRID) [PMID 29509190]; CDK11B (BioGRID) [PMID 29509190].
ESR2 interacts with CDK12 (BioGRID) [PMID 29509190]; CDK13 (BioGRID) [PMID 29509190]; CDK19 (BioGRID) [PMID 29509190]; CDK5RAP3 (BioGRID) [PMID 29509190]; CDK8 (BioGRID) [PMID 11867769]; CDK9 (BioGRID) [PMID 29509190]; CDKAL1 (BioGRID) [PMID 29509190]; CDKN2AIP (BioGRID) [PMID 29509190]; CDS2 (BioGRID) [PMID 29509190]; CDYL (BioGRID) [PMID 29509190]; CDYL2 (BioGRID) [PMID 29509190]; CEACAM5 (BioGRID) [PMID 29509190]; CEACAM6 (BioGRID) [PMID 29509190]; CEBPZ (BioGRID) [PMID 29509190]; CELF1 (BioGRID) [PMID 29509190]; CENPF (BioGRID) [PMID 29509190]; CEP131 (BioGRID) [PMID 29509190]; CEP170 (BioGRID) [PMID 29509190]; CEP170B (BioGRID) [PMID 29509190]; CERS2 (BioGRID) [PMID 29509190]; CFAP20 (BioGRID) [PMID 29509190]; CFAP251 (BioGRID) [PMID 29509190]; CFAP47 (IntAct) [PMID 25604459]; CFAP54 (BioGRID) [PMID 29509190]; CFL1 (BioGRID) [PMID 29509190].
ESR2 interacts with CFP (BioGRID) [PMID 29509190]; CGN (IntAct) [PMID 21182203]; CHAF1B (BioGRID) [PMID 29509190]; CHAMP1 (BioGRID) [PMID 29509190]; CHCHD3 (BioGRID) [PMID 29509190]; CHD1 (BioGRID) [PMID 29509190]; CHD1L (BioGRID) [PMID 29509190]; CHD2 (BioGRID) [PMID 29509190]; CHD3 (BioGRID) [PMID 29509190]; CHD7 (BioGRID) [PMID 29509190]; CHD8 (BioGRID) [PMID 29509190]; CHM (IntAct) [PMID 21182203]; CHMP1A (BioGRID) [PMID 29509190]; CHMP2B (BioGRID) [PMID 29509190]; CHRAC1 (BioGRID) [PMID 29509190]; CHTF18 (BioGRID) [PMID 29509190]; CHTOP (BioGRID) [PMID 29509190]; CIC (BioGRID) [PMID 29509190]; CIRBP (BioGRID) [PMID 29509190]; CISD3 (BioGRID) [PMID 29509190]; CIT (BioGRID) [PMID 29509190]; CIZ1 (BioGRID) [PMID 29509190]; CKAP2 (BioGRID) [PMID 29509190]; CKAP4 (BioGRID) [PMID 29509190]; CKAP5 (BioGRID) [PMID 29509190].
ESR2 interacts with CKMT1A (BioGRID) [PMID 29509190]; CKMT1B (BioGRID) [PMID 29509190]; CLASP2 (IntAct/BioGRID) [PMID 21182203, 29509190]; CLASRP (BioGRID) [PMID 29509190]; CLCF1 (IntAct) [PMID 21182203]; CLDN3 (BioGRID) [PMID 29509190]; CLDN4 (BioGRID) [PMID 29509190]; CLIC1 (BioGRID) [PMID 29509190]; CLIC4 (BioGRID) [PMID 29509190]; CLK3 (BioGRID) [PMID 29509190]; CLMN (BioGRID) [PMID 29509190]; CLP1 (BioGRID) [PMID 29509190]; CLPB (BioGRID) [PMID 29509190]; CLPTM1L (BioGRID) [PMID 29509190]; CLPX (BioGRID) [PMID 29509190]; CLTA (BioGRID) [PMID 29509190]; CLTB (BioGRID) [PMID 29509190]; CLU (BioGRID) [PMID 29509190]; CMAS (BioGRID) [PMID 29509190]; CNBP (BioGRID) [PMID 29509190]; CNIH4 (BioGRID) [PMID 29509190]; CNN1 (IntAct) [PMID 21182203]; CNN2 (BioGRID) [PMID 29509190]; CNNM4 (BioGRID) [PMID 29509190]; CNOT1 (BioGRID) [PMID 29509190].
ESR2 interacts with CNOT10 (BioGRID) [PMID 29509190]; CNOT11 (BioGRID) [PMID 29509190]; CNOT2 (BioGRID) [PMID 29509190]; CNOT3 (BioGRID) [PMID 29509190]; CNOT4 (BioGRID) [PMID 29509190]; CNOT6L (BioGRID) [PMID 29509190]; CNOT7 (BioGRID) [PMID 29509190]; CNOT9 (BioGRID) [PMID 29509190]; CNP (IntAct/BioGRID) [PMID 25604459, 29509190]; CNTRL (IntAct) [PMID 21182203]; COBL (BioGRID) [PMID 29509190]; COG6 (IntAct) [PMID 25604459]; COIL (IntAct) [PMID 21182203]; COPA (BioGRID) [PMID 29509190]; COPB1 (BioGRID) [PMID 29509190]; COPB2 (IntAct/BioGRID) [PMID 21182203, 25604459, 29509190]; COPG1 (BioGRID) [PMID 29509190]; COPG2 (IntAct/BioGRID) [PMID 21182203, 25604459, 29509190]; COPS3 (BioGRID) [PMID 29509190]; COPZ1 (BioGRID) [PMID 29509190]; COQ10B (BioGRID) [PMID 29509190]; CORO1A (BioGRID) [PMID 29509190]; CORO1B (BioGRID) [PMID 29509190]; CORO1C (BioGRID) [PMID 29509190]; COX11 (BioGRID) [PMID 29509190].
ESR2 interacts with COX4I1 (BioGRID) [PMID 29509190]; COX5A (BioGRID) [PMID 29509190]; CPE (BioGRID) [PMID 29509190]; CPNE3 (BioGRID) [PMID 29509190]; CPSF1 (BioGRID) [PMID 29509190]; CPSF2 (BioGRID) [PMID 29509190]; CPSF3 (BioGRID) [PMID 29509190]; CPSF4 (BioGRID) [PMID 29509190]; CPSF6 (IntAct/BioGRID) [PMID 21182203, 29509190]; CPSF7 (BioGRID) [PMID 29509190]; CPT1A (IntAct) [PMID 21182203]; CRACDL (BioGRID) [PMID 29509190]; CRAMP1 (BioGRID) [PMID 29509190]; CREB1 (BioGRID) [PMID 29509190]; CREB3L4 (BioGRID) [PMID 29509190]; CREB5 (BioGRID) [PMID 29509190]; CREBBP (BioGRID) [PMID 18765668]; CREG1 (BioGRID) [PMID 29509190]; CRYBG1 (BioGRID) [PMID 29509190]; CSDE1 (BioGRID) [PMID 29509190]; CSE1L (IntAct) [PMID 21182203]; CSNK1A1 (BioGRID) [PMID 29509190]; CSNK1G3 (BioGRID) [PMID 29509190]; CSNK2A1 (BioGRID) [PMID 29509190]; CSNK2B (BioGRID) [PMID 29509190].
ESR2 interacts with CSRP1 (BioGRID) [PMID 29509190]; CST6 (BioGRID) [PMID 29509190]; CSTF1 (BioGRID) [PMID 29509190]; CSTF2 (BioGRID) [PMID 29509190]; CSTF3 (BioGRID) [PMID 29509190]; CTBP1 (BioGRID) [PMID 29509190]; CTBP2 (BioGRID) [PMID 29509190]; CTCF (BioGRID) [PMID 29509190]; CTNNA2 (IntAct/BioGRID) [PMID 25604459, 29509190]; CTNNB1 (IntAct/BioGRID) [PMID 21182203, 29509190]; CTPS1 (BioGRID) [PMID 29509190]; CTR9 (BioGRID) [PMID 29509190]; CTSB (BioGRID) [PMID 29509190]; CTSD (BioGRID) [PMID 29509190]; CTSV (BioGRID) [PMID 29509190]; CTTN (IntAct) [PMID 21182203]; CTTNBP2NL (BioGRID) [PMID 29509190]; CUL3 (BioGRID) [PMID 29509190]; CUX1 (BioGRID) [PMID 29509190]; CWC15 (IntAct) [PMID 21182203]; CWC22 (BioGRID) [PMID 29509190]; CWC27 (IntAct) [PMID 21182203]; CYB5R1 (BioGRID) [PMID 29509190]; CYC1 (BioGRID) [PMID 29509190]; CYCS (IntAct) [PMID 25604459].
ESR2 interacts with CYFIP1 (BioGRID) [PMID 29509190]; CYFIP2 (BioGRID) [PMID 29509190]; CYP1B1 (BioGRID) [PMID 29509190]; CYSRT1 (IntAct/BioGRID) [PMID 29509190, 32296183]; CYTH3 (BioGRID) [PMID 29509190]; DAAM1 (BioGRID) [PMID 29509190]; DAD1 (BioGRID) [PMID 29509190]; DAP3 (BioGRID) [PMID 10903152, 29509190]; DAPK3 (BioGRID) [PMID 29509190]; DBN1 (IntAct) [PMID 21182203]; DBNL (BioGRID) [PMID 29509190]; DBT (BioGRID) [PMID 29509190]; DCAF8 (BioGRID) [PMID 29509190]; DCD (IntAct) [PMID 25604459]; DCP1A (BioGRID) [PMID 29509190]; DCTN1 (BioGRID) [PMID 29509190]; DCTN2 (IntAct) [PMID 25604459]; DCTN4 (BioGRID) [PMID 29509190]; DCTN5 (BioGRID) [PMID 29509190]; DCUN1D3 (BioGRID) [PMID 29509190]; DDB1 (IntAct/BioGRID) [PMID 25604459, 29509190]; DDOST (BioGRID) [PMID 29509190]; DDRGK1 (BioGRID) [PMID 29509190]; DDX10 (BioGRID) [PMID 29509190]; DDX19B (BioGRID) [PMID 29509190].
ESR2 interacts with DDX20 (BioGRID) [PMID 29509190]; DDX24 (BioGRID) [PMID 29509190]; DDX31 (BioGRID) [PMID 29509190]; DDX39A (IntAct/BioGRID) [PMID 21182203, 29509190]; DDX39B (BioGRID) [PMID 29509190]; DDX3X (IntAct) [PMID 21182203]; DDX41 (IntAct/BioGRID) [PMID 21182203, 29509190]; DDX47 (BioGRID) [PMID 29509190]; DDX49 (BioGRID) [PMID 29509190]; DDX50 (IntAct) [PMID 21182203]; DDX51 (BioGRID) [PMID 29509190]; DDX52 (BioGRID) [PMID 29509190]; DDX54 (BioGRID/HPRD) [PMID 12466272]; DDX55 (BioGRID) [PMID 29509190]; DDX56 (BioGRID) [PMID 29509190]; DDX6 (BioGRID) [PMID 29509190]; DECR1 (BioGRID) [PMID 29509190]; DECR2 (BioGRID) [PMID 29509190]; DGAT1 (BioGRID) [PMID 29509190]; DGCR8 (BioGRID) [PMID 29509190]; DGKZ (BioGRID) [PMID 29509190]; DHCR7 (BioGRID) [PMID 29509190]; DHRS2 (BioGRID) [PMID 29509190]; DHRS4 (BioGRID) [PMID 29509190]; DHTKD1 (BioGRID) [PMID 29509190].
ESR2 interacts with DHX33 (BioGRID) [PMID 29509190]; DHX36 (BioGRID) [PMID 29509190]; DHX37 (BioGRID) [PMID 29509190]; DHX38 (BioGRID) [PMID 29509190]; DHX40 (BioGRID) [PMID 29509190]; DHX57 (BioGRID) [PMID 29509190]; DHX8 (BioGRID) [PMID 29509190]; DIAPH1 (BioGRID) [PMID 29509190]; DIP2B (BioGRID) [PMID 29509190]; DKK3 (IntAct/BioGRID) [PMID 25640309]; DLAT (IntAct/BioGRID) [PMID 25604459, 29509190]; DLD (IntAct) [PMID 25604459]; DLG1 (BioGRID) [PMID 29509190]; DLG5 (BioGRID) [PMID 29509190]; DLGAP4 (IntAct) [PMID 21182203]; DLST (BioGRID) [PMID 29509190]; DMAC2 (BioGRID) [PMID 29509190]; DMAP1 (BioGRID) [PMID 29509190]; DMKN (BioGRID) [PMID 29509190]; DNAJB1 (BioGRID) [PMID 29509190]; DNAJB12 (BioGRID) [PMID 29509190]; DNAJB2 (BioGRID) [PMID 29509190]; DNAJB4 (BioGRID) [PMID 29509190]; DNAJB6 (BioGRID) [PMID 29509190]; DNAJC1 (BioGRID) [PMID 29509190].
ESR2 interacts with DNAJC13 (BioGRID) [PMID 29509190]; DNAJC16 (BioGRID) [PMID 29509190]; DNAJC9 (BioGRID) [PMID 29509190]; DNASE1L1 (BioGRID) [PMID 29509190]; DNM2 (BioGRID) [PMID 29509190]; DNMT3L (BioGRID) [PMID 24952347]; DNTTIP1 (IntAct/BioGRID) [PMID 21182203, 29509190]; DNTTIP2 (BioGRID/HPRD) [PMID 15047147, 29509190]; DOCK1 (BioGRID) [PMID 29509190]; DOCK7 (BioGRID) [PMID 29509190]; DOK6 (IntAct) [PMID 21182203]; DOP1B (BioGRID) [PMID 29509190]; DPF2 (BioGRID) [PMID 29509190]; DPM1 (BioGRID) [PMID 29509190]; DPY19L2P1 (BioGRID) [PMID 29509190]; DRG1 (BioGRID) [PMID 29509190]; DROSHA (BioGRID) [PMID 29509190]; DSC3 (BioGRID) [PMID 29509190]; DSG2 (BioGRID) [PMID 29509190]; DSG4 (BioGRID) [PMID 29509190]; DSP (IntAct) [PMID 25604459]; DST (BioGRID) [PMID 29509190]; DSTN (BioGRID) [PMID 29509190]; DTNA (BioGRID) [PMID 29509190]; DTX3L (BioGRID) [PMID 29509190].
ESR2 interacts with DUSP14 (BioGRID) [PMID 29509190]; DUSP23 (BioGRID) [PMID 29509190]; DYNC1I2 (BioGRID) [PMID 29509190]; DYNC1LI1 (BioGRID) [PMID 29509190]; DYNC1LI2 (BioGRID) [PMID 29509190]; DYNLL2 (BioGRID) [PMID 29509190]; DYNLT1 (BioGRID) [PMID 29509190]; DYRK1A (BioGRID) [PMID 29509190]; ECM1 (BioGRID) [PMID 29509190]; EDC3 (BioGRID) [PMID 29509190]; EDC4 (IntAct) [PMID 21182203]; EED (BioGRID) [PMID 29509190]; EEF1A1 (IntAct/BioGRID) [PMID 21951318, 29509190]; EEF1A2 (IntAct) [PMID 21182203]; EEF1B2 (BioGRID) [PMID 29509190]; EEF1D (BioGRID) [PMID 29509190]; EEF1G (IntAct/BioGRID) [PMID 25604459, 29509190]; EEIG2 (BioGRID) [PMID 29509190]; EFEMP1 (BioGRID) [PMID 29509190]; EFHD1 (BioGRID) [PMID 29509190]; EFHD2 (BioGRID) [PMID 29509190]; EFNA1 (BioGRID) [PMID 29509190]; EFR3A (BioGRID) [PMID 29509190]; EFTUD2 (IntAct) [PMID 21182203]; EGFR (IntAct/BioGRID) [PMID 21951318].
ESR2 interacts with EHBP1L1 (BioGRID) [PMID 29509190]; EHMT2 (BioGRID) [PMID 29509190]; EIF2A (IntAct) [PMID 21182203]; EIF2AK2 (BioGRID) [PMID 29509190]; EIF2B1 (BioGRID) [PMID 29509190]; EIF2B4 (BioGRID) [PMID 29509190]; EIF2S1 (BioGRID) [PMID 29509190]; EIF2S3 (BioGRID) [PMID 29509190]; EIF3A (BioGRID) [PMID 29509190]; EIF3CL (BioGRID) [PMID 29509190]; EIF3D (BioGRID) [PMID 29509190]; EIF3E (BioGRID) [PMID 29509190]; EIF3F (BioGRID) [PMID 29509190]; EIF3G (BioGRID) [PMID 29509190]; EIF3H (BioGRID) [PMID 29509190]; EIF3I (BioGRID) [PMID 29509190]; EIF3K (BioGRID) [PMID 29509190]; EIF3L (BioGRID) [PMID 29509190]; EIF3M (BioGRID) [PMID 29509190]; EIF4A1 (BioGRID) [PMID 29509190]; EIF4A3 (BioGRID) [PMID 29509190]; EIF4E (BioGRID) [PMID 29509190]; EIF4E2 (BioGRID) [PMID 29509190]; EIF4G1 (BioGRID) [PMID 29509190]; EIF4G2 (BioGRID) [PMID 29509190].
ESR2 interacts with EIF4G3 (BioGRID) [PMID 29509190]; EIF5A (BioGRID) [PMID 29509190]; ELAPOR1 (BioGRID) [PMID 29509190]; ELF2 (BioGRID) [PMID 29509190]; ELL (BioGRID) [PMID 29509190]; ELOC (BioGRID) [PMID 29509190]; ELOVL7 (BioGRID) [PMID 29509190]; EMC1 (BioGRID) [PMID 29509190]; EMC2 (BioGRID) [PMID 29509190]; EMC4 (BioGRID) [PMID 29509190]; EMC6 (BioGRID) [PMID 29509190]; EMC8 (BioGRID) [PMID 29509190]; EMG1 (BioGRID) [PMID 29509190]; ENO1 (BioGRID) [PMID 29509190]; EP300 (BioGRID) [PMID 11500849, 18765668]; EP400P1 (BioGRID) [PMID 29509190]; EPB41 (BioGRID) [PMID 29509190]; EPB41L2 (BioGRID) [PMID 29509190]; EPB41L5 (IntAct) [PMID 21182203]; EPC1 (BioGRID) [PMID 29509190]; EPC2 (BioGRID) [PMID 29509190]; EPHA4 (BioGRID) [PMID 29509190]; EPN2 (BioGRID) [PMID 29509190]; EPN3 (BioGRID) [PMID 29509190]; EPPK1 (BioGRID) [PMID 29509190].
ESR2 interacts with EPRS1 (IntAct/BioGRID) [PMID 25604459, 29509190]; EPS15L1 (IntAct/BioGRID) [PMID 21182203, 29509190]; EPS8 (BioGRID) [PMID 29509190]; ERAL1 (BioGRID) [PMID 29509190]; ERBIN (BioGRID) [PMID 29509190]; ERCC2 (BioGRID) [PMID 29509190]; ERGIC1 (BioGRID) [PMID 29509190]; ERH (BioGRID) [PMID 29509190]; ERICH6B (BioGRID) [PMID 29509190]; ERLIN2 (BioGRID) [PMID 29509190]; ERMP1 (BioGRID) [PMID 29509190]; ESF1 (BioGRID) [PMID 29509190]; ESR1 (BIND/IntAct/DIP/BioGRID/HPRD) [PMID 9473491, 10706629, 12630920, 17991765, 19022902, 19746436 and 2 more]; ESRP1 (BioGRID) [PMID 29509190]; ESRRB (BioGRID) [PMID 29509190]; ETF1 (BioGRID) [PMID 29509190]; ETFA (BioGRID) [PMID 29509190]; ETV6 (BioGRID) [PMID 29509190]; EXD2 (BioGRID) [PMID 29509190]; EXOC1 (BioGRID) [PMID 29509190]; EXOC2 (BioGRID) [PMID 29509190]; EXOC3 (BioGRID) [PMID 29509190]; EXOC4 (BioGRID) [PMID 29509190]; EXOC5 (BioGRID) [PMID 29509190]; EXOC7 (BioGRID) [PMID 29509190].
ESR2 interacts with EXOC8 (BioGRID) [PMID 29509190]; EXOSC1 (BioGRID) [PMID 29509190]; EXOSC10 (IntAct) [PMID 21182203]; EXOSC2 (BioGRID) [PMID 29509190]; EXOSC4 (IntAct/BioGRID) [PMID 21182203]; EXOSC5 (BioGRID) [PMID 29509190]; EXOSC6 (BioGRID) [PMID 29509190]; EXOSC7 (BioGRID) [PMID 29509190]; EXOSC8 (BioGRID) [PMID 29509190]; EYA3 (BioGRID) [PMID 29509190]; EZR (BioGRID) [PMID 29509190]; FAF2 (BioGRID) [PMID 29509190]; FAM120A (IntAct) [PMID 21182203]; FAM120C (BioGRID) [PMID 29509190]; FAM131B (BioGRID) [PMID 29509190]; FAM13A (HPRD) [PMID 12415108]; FAM168A (BioGRID) [PMID 29509190]; FAM210A (BioGRID) [PMID 29509190]; FAM3A (BioGRID) [PMID 29509190]; FAM83B (BioGRID) [PMID 29509190]; FAM83H (BioGRID) [PMID 29509190]; FAM98A (BioGRID) [PMID 29509190]; FAR1 (BioGRID) [PMID 29509190]; FARP2 (BioGRID) [PMID 29509190]; FARSB (BioGRID) [PMID 29509190].
ESR2 interacts with FASN (BioGRID) [PMID 29509190]; FBLL1 (IntAct) [PMID 21182203]; FBRS (BioGRID) [PMID 29509190]; FBXO34 (BioGRID) [PMID 29509190]; FBXO46 (BioGRID) [PMID 29509190]; FDFT1 (BioGRID) [PMID 29509190]; FECH (BioGRID) [PMID 29509190]; FGA (BioGRID) [PMID 29509190]; FGB (BioGRID) [PMID 29509190]; FIP1L1 (IntAct) [PMID 21182203]; FIS1 (BioGRID) [PMID 29509190]; FKBP15 (BioGRID) [PMID 29509190]; FKBP8 (BioGRID) [PMID 29509190]; FKTN (BioGRID) [PMID 29509190]; FLG (IntAct) [PMID 21182203, 25604459]; FLG2 (IntAct) [PMID 25604459]; FLII (BioGRID) [PMID 29509190]; FLNA (IntAct) [PMID 25604459]; FLNB (IntAct) [PMID 21182203]; FLNC (IntAct) [PMID 21182203]; FLOT1 (BioGRID) [PMID 29509190]; FLOT2 (BioGRID) [PMID 29509190]; FMR1 (IntAct) [PMID 21182203]; FNDC3B (BioGRID) [PMID 29509190]; FOXJ2 (BioGRID) [PMID 29509190].
ESR2 interacts with FOXJ3 (BioGRID) [PMID 29509190]; FOXK1 (BioGRID) [PMID 29509190]; FOXO3 (IntAct/BioGRID) [PMID 18312651, 29509190]; FOXP1 (BioGRID) [PMID 29509190]; FOXP4 (BioGRID) [PMID 29509190]; FOXRED1 (BioGRID) [PMID 29509190]; FRG1 (BioGRID) [PMID 29509190]; FTHL17 (BioGRID) [PMID 29509190]; FTSJ3 (IntAct) [PMID 21182203]; FUBP1 (BioGRID) [PMID 29509190]; FUT8 (BioGRID) [PMID 29509190]; FXR2 (IntAct/BioGRID) [PMID 21182203, 29509190]; FYCO1 (BioGRID) [PMID 29509190]; FYTTD1 (BioGRID) [PMID 29509190]; G6PD (BioGRID) [PMID 29509190]; GAA (BioGRID) [PMID 29509190]; GABPA (BioGRID) [PMID 29509190]; GABPB1 (BioGRID) [PMID 29509190]; GABPB2 (BioGRID) [PMID 29509190]; GAK (BioGRID) [PMID 29509190]; GAL3ST4 (IntAct) [PMID 25604459]; GALNT3 (BioGRID) [PMID 29509190]; GALNT6 (BioGRID) [PMID 29509190]; GAN (BioGRID) [PMID 29509190]; GANAB (BioGRID) [PMID 29509190].
ESR2 interacts with GAPVD1 (BioGRID) [PMID 29509190]; GAR1 (BioGRID) [PMID 29509190]; GAS2L3 (BioGRID) [PMID 29509190]; GATAD1 (BioGRID) [PMID 29509190]; GATAD2B (BioGRID) [PMID 29509190]; GCC2 (IntAct) [PMID 21182203]; GDAP1 (BioGRID) [PMID 29509190]; GEMIN2 (BioGRID) [PMID 29509190]; GEMIN4 (BioGRID) [PMID 29509190]; GEMIN5 (BioGRID) [PMID 29509190]; GEMIN6 (BioGRID) [PMID 29509190]; GEMIN7 (BioGRID) [PMID 29509190]; GEMIN8 (BioGRID) [PMID 29509190]; GET3 (BioGRID) [PMID 29509190]; GFAP (IntAct) [PMID 21182203]; GFRA1 (BioGRID) [PMID 29509190]; GGCT (BioGRID) [PMID 29509190]; GGCX (BioGRID) [PMID 29509190]; GIGYF1 (IntAct) [PMID 21182203]; GIPC1 (BioGRID) [PMID 29509190]; GLG1 (BioGRID) [PMID 29509190]; GLIPR2 (BioGRID) [PMID 29509190]; GLYR1 (BioGRID) [PMID 29509190]; GMIP (BioGRID) [PMID 29509190]; GNA11 (BioGRID) [PMID 29509190].
ESR2 interacts with GNA13 (BioGRID) [PMID 29509190]; GNAI2 (BioGRID) [PMID 29509190]; GNAI3 (BioGRID) [PMID 29509190]; GNAQ (BioGRID) [PMID 29509190]; GNB1 (BioGRID) [PMID 29509190]; GNB2 (BioGRID) [PMID 29509190]; GNB3 (IntAct) [PMID 21182203]; GNG10 (BioGRID) [PMID 29509190]; GNG12 (BioGRID) [PMID 29509190]; GNL2 (IntAct) [PMID 21182203]; GNL3 (IntAct) [PMID 21182203]; GNL3L (BioGRID) [PMID 29509190]; GOLGA2 (BioGRID) [PMID 29509190]; GOLGA3 (IntAct) [PMID 21182203]; GOLGA4 (IntAct) [PMID 21182203]; GOLGA5 (BioGRID) [PMID 29509190]; GOLGB1 (BioGRID) [PMID 29509190]; GOLPH3 (IntAct) [PMID 25604459]; GON4L (BioGRID) [PMID 29509190]; GORASP1 (IntAct/BioGRID) [PMID 25604459, 29509190]; GORASP2 (BioGRID) [PMID 29509190]; GOSR1 (BioGRID) [PMID 29509190]; GOT1 (BioGRID) [PMID 29509190]; GPATCH1 (BioGRID) [PMID 29509190]; GPATCH4 (BioGRID) [PMID 29509190].
ESR2 interacts with GPATCH8 (BioGRID) [PMID 29509190]; GPC6 (BioGRID) [PMID 29509190]; GPR89A (BioGRID) [PMID 29509190]; GPR89B (BioGRID) [PMID 29509190]; GPRC5A (BioGRID) [PMID 29509190]; GPRC5C (BioGRID) [PMID 29509190]; GRHL2 (BioGRID) [PMID 29509190]; GRIA4 (BioGRID) [PMID 29509190]; GRSF1 (BioGRID) [PMID 29509190]; GRWD1 (BioGRID) [PMID 29509190]; GSDMA (BioGRID) [PMID 29509190]; GSN (IntAct/BioGRID) [PMID 21182203, 29509190]; GSPT1 (IntAct) [PMID 21182203]; GSTK1 (BioGRID) [PMID 29509190]; GSTM3 (BioGRID) [PMID 29509190]; GSTP1 (BioGRID) [PMID 29509190]; GTF2H1 (BioGRID) [PMID 29509190]; GTF2H2 (BioGRID) [PMID 29509190]; GTF2I (BioGRID) [PMID 29509190]; GTF3C1 (IntAct) [PMID 21182203, 25604459]; GTF3C2 (IntAct/BioGRID) [PMID 21182203, 29509190]; GTF3C3 (IntAct/BioGRID) [PMID 21182203, 29509190]; GTF3C4 (IntAct/BioGRID) [PMID 21182203, 29509190]; GTF3C5 (IntAct) [PMID 21182203]; GTPBP4 (IntAct) [PMID 21182203].
ESR2 interacts with GTPBP6 (BioGRID) [PMID 29509190]; GZF1 (BioGRID) [PMID 29509190]; H1-10 (BioGRID) [PMID 29509190]; H1-2 (IntAct/BioGRID) [PMID 21182203, 29509190]; H1-3 (BioGRID) [PMID 29509190]; H2AC11 (BioGRID) [PMID 29509190]; H2AC12 (IntAct/BioGRID) [PMID 21951318]; H2AC13 (BioGRID) [PMID 29509190]; H2AC15 (BioGRID) [PMID 29509190]; H2AC16 (BioGRID) [PMID 29509190]; H2AC17 (BioGRID) [PMID 29509190]; H2AX (BioGRID) [PMID 29509190]; H2BC11 (BioGRID) [PMID 29509190]; H2BC12 (BioGRID) [PMID 29509190]; H2BC12L (IntAct) [PMID 21182203]; H2BC17 (BioGRID) [PMID 29509190]; H2BC5 (BioGRID) [PMID 29509190]; H3C1 (BioGRID) [PMID 29509190]; H3C10 (BioGRID) [PMID 29509190]; H3C11 (BioGRID) [PMID 29509190]; H3C12 (BioGRID) [PMID 29509190]; H3C2 (BioGRID) [PMID 29509190]; H3C3 (BioGRID) [PMID 29509190]; H3C4 (BioGRID) [PMID 29509190]; H3C6 (BioGRID) [PMID 29509190].
ESR2 interacts with H3C7 (BioGRID) [PMID 29509190]; H3C8 (BioGRID) [PMID 29509190]; H4C1 (IntAct/BioGRID) [PMID 21182203, 21951318]; H4C11 (IntAct/BioGRID) [PMID 21182203, 21951318]; H4C12 (IntAct/BioGRID) [PMID 21182203, 21951318]; H4C13 (IntAct/BioGRID) [PMID 21182203, 21951318]; H4C14 (IntAct/BioGRID) [PMID 21182203, 21951318]; H4C15 (IntAct/BioGRID) [PMID 21182203, 21951318]; H4C16 (IntAct/BioGRID) [PMID 21182203, 21951318]; H4C2 (IntAct/BioGRID) [PMID 21182203, 21951318]; H4C3 (IntAct/BioGRID) [PMID 21182203, 21951318]; H4C4 (IntAct/BioGRID) [PMID 21182203, 21951318]; H4C5 (IntAct/BioGRID) [PMID 21182203, 21951318]; H4C6 (IntAct/BioGRID) [PMID 21182203, 21951318]; H4C8 (IntAct/BioGRID) [PMID 21182203, 21951318]; H4C9 (IntAct/BioGRID) [PMID 21182203, 21951318]; HACD2 (BioGRID) [PMID 29509190]; HACD3 (BioGRID) [PMID 29509190]; HADHA (IntAct/BioGRID) [PMID 25604459, 29509190]; HADHB (BioGRID) [PMID 29509190]; HAUS5 (BioGRID) [PMID 29509190]; HAX1 (BioGRID) [PMID 29509190]; HBA1 (BioGRID) [PMID 29509190]; HBA2 (BioGRID) [PMID 29509190]; HBB (BioGRID) [PMID 29509190].
ESR2 interacts with HCFC1 (IntAct) [PMID 21182203]; HCFC2 (IntAct/BioGRID) [PMID 21182203, 29509190]; HDAC1 (BioGRID) [PMID 29509190]; HDAC2 (BioGRID) [PMID 29509190]; HDAC3 (BioGRID) [PMID 29509190]; HDAC6 (BioGRID) [PMID 29509190]; HEATR1 (BioGRID) [PMID 29509190]; HEATR4 (IntAct) [PMID 21182203]; HEATR5B (BioGRID) [PMID 29509190]; HECTD4 (BioGRID) [PMID 29509190]; HELZ2 (BioGRID) [PMID 29509190]; HERC2 (BioGRID) [PMID 29509190]; HERC5 (BioGRID) [PMID 29509190]; HEXIM1 (BioGRID) [PMID 29509190]; HGH1 (IntAct) [PMID 25604459]; HGS (BioGRID) [PMID 29509190]; HIGD1A (BioGRID) [PMID 29509190]; HIP1 (BioGRID) [PMID 29509190]; HIP1R (BioGRID) [PMID 29509190]; HIRA (BioGRID) [PMID 29509190]; HJURP (BioGRID) [PMID 29509190]; HLA-C (BioGRID) [PMID 29509190]; HLTF (BioGRID) [PMID 29509190]; HMG20A (BioGRID) [PMID 29509190]; HNRNPA2B1 (IntAct/BioGRID) [PMID 21951318].